Organism: Drosophila melanogaster
Source: GTRD 18.06 (part 3 of 3)
Method: at least one ChIP-seq meta-cluster of the factor in the promoter, -1000 to +100 bp from the transcription start site

Bound genes, continued:
lncRNA:CR46234, lncRNA:CR46257, lncRNA:CR46258, lncRNA:CR46322, lncRNA:CR46336, lncRNA:flam, lncRNA:Hsromega, lncRNA:iab4, lncRNA:iab8, lncRNA:let7C, lncRNA:marge, lncRNA:roX1, lncRNA:roX2, lncRNA:TS2, lncRNA:yar, Lnk, Lnpk, lobo, loco, lola, lolal, loqs, lost, LPCAT, Lpin,
LpR1, LpR2, Lpt, lqf, lqfR, Lrch, LRP1, Lrp4, LRR, Lrr47, Lrrk, Lrt, Lsd-2, LSm-4, LSm1, Lsm10, Lsm12a, LSm3, Lst, Lst8, ltl, Ltn1, luna, lush, lute,
lwr, LysB, LysRS, LysS, LysX, lz, m-cup, M1BP, M6, M7BP, mab-21, Mad, Mad1, mad2, Madm, MAGE, Magi, mago, MagR, magu, mahe, mam, mamo, MAN1, Manf,
Map205, MAPk-Ak2, Mapmodulin, mars, mas, mask, Mat1, mats, mav, mbc, MBD-like, MBD-R2, mbf1, mbl, Mbs, mbt, Mcad, Mccc1, Mccc2, Mcm10, Mcm2, Mcm5, Mcm6, Mcm7, Mco1,
Mcr, Mctp, MCTS1, MCU, Mdh2, Mdr49, mdu, mdy, me31B, Mec2, MED14, MED15, MED18, MED19, MED25, MED27, MED28, MED31, MED6, MED7, MED8, MED9, meep, Mef2, mEFG1,
mEFTs, Megf8, mei-38, mei-9, mei-P26, mei-S332, Meics, Mekk1, melt, Meltrin, Membrin, Men, Men-b, MEP-1, Mes2, mesh, MESK2, MESR3, MESR4, MESR6, Met, metro, MetRS, Mettl14, Mettl2,
Mettl3, Mettl4, mew, mey, Mfap1, mfas, Mfe2, mfr, MFS10, MFS14, MFS15, MFS16, MFS18, MFS3, Mgat1, Mgat2, Mgat4a, mge, mgl, mh, Mhcl, mi, Mi-2, mia, mib1,
mib2, Mic26-27, Mical, MICAL-like, MICU3, mid, Mid1, mIF2, Miga, milt, mino, mio, mip130, miple1, miple2, Mipp1, Mipp2, mir-124, mir-14, mir-2283, mir-2493, mir-2496, mir-2501, mir-275, mir-276a,
mir-279, mir-282, mir-303, mir-305, mir-308, mir-317, mir-318, mir-31a, mir-34, mir-3641, mir-3643, mir-3645, mir-4918, mir-4942, mir-4943, mir-4949, mir-4953, mir-4955, mir-4962, mir-4968, mir-4973, mir-4975, mir-4977, mir-4978, mir-4985,
mir-4986, mir-8, mir-9373, mir-9374, mir-9377, mir-9380, mir-954, mir-958, mir-966, mir-967, mir-982, mir-986, mir-994, mir-995, mir-ban, mira, Miro, mirr, Mitofilin, mkg-p, Mkk4, Mkp, MKP-4, Mkp3, Mks1,
Mlc-c, mld, mldr, mlt, mmd, MME1, Mmp1, Mmp2, Mms19, mms4, mmy, mnb, mnd, MnM, Mnr, Mnt, Mob2, Mob4, Moca-cyp, Mocs1, Mocs2A, Mocs2B, modSP, Moe, mof,
moi, mol, Mondo, moody, mor, morgue, Mov10, Mp, MP1, Mpc1, Mpcp2, Mppe, Mps1, mre11, mRF1, MRG15, MrgBP, Mrgn1, mri, mrj, Mrm2, mRNA-cap, Mrp4, Mrp5, mRpL1,
mRpL10, mRpL11, mRpL12, mRpL13, mRpL16, mRpL17, mRpL18, mRpL2, mRpL23, mRpL28, mRpL3, mRpL32, mRpL33, mRpL34, mRpL35, mRpL37, mRpL38, mRpL4, mRpL41, mRpL42, mRpL43, mRpL47, mRpL48, mRpL49, mRpL50,
mRpL53, mRpL54, mRpS11, mRpS14, mRpS17, mRpS18A, mRpS18C, mRpS21, mRpS24, mRpS25, mRpS26, mRpS29, mRpS30, mRpS33, mRpS6, mrt, Mrtf, ms(3)K81, msi, msl-1, msl-3, msn, Msp300, mspo, msps,
Msr-110, MsR1, MsR2, MsrA, mst, Mst36Fa, Mst36Fb, Mst84Db, Mst85C, MTA1-like, Mtch, mtd, mtDNA-helicase, MTF-1, mtgo, mth, mthl1, mthl10, mthl2, mthl5, mthl9, Mtmr6, MtnA, mTor, Mtp,
Mtpalpha, MTPAP, Mtpbeta, mtSSB, mu2, mub, Muc91C, mud, Mur11Da, Mur2B, Mur89F, mura, mus101, mus301, mus312, mus81, muskelin, mute, Muted, Mvb12, Mvd, Mvk, Mvl, mwh, mxc,
mxt, Myb, Mybbp1A, Myc, myd, Myd88, myo, Myo10A, Myo31DF, Myo61F, MYPT-75D, mys, N, Naa15-16, Naa20A, Naa30A, Naa35, Naa40, Naa60, Naa80, nab, Nab2, Nacalpha, nAChRalpha2, nAChRalpha5,
nAChRalpha6, nAChRalpha7, nAChRbeta3, NaCP60E, Nadk1a, Nadk1b, Nadsyn, nahoda, Nak, nan, nanos, Nap1, NaPi-III, Naprt, Nasp, NAT1, Naxe, Nbr, Nca, Ncc69, ncd, nclb, ncm, Nct, ND-13B,
ND-15, ND-19, ND-49, ND-75, ND-ASHI, ND-B14.5A, ND-B14.5B, ND-B15, ND-B8, ND-MLRQ, ND-SGDH, Ndae1, Ndc80, Ndf, Ndfip, NdufA3, Neb-cGP, nebu, nec, Nedd4, Nedd8, nej, Nek2, Nelf-A, NELF-B,
Nemp, nemy, neo, Nep1, Nep3, Nepl16, Nepl3, Nepl4, Nepl8, nero, net, NetA, NetB, Neto, neur, Nf-YA, Nf-YB, Nf-YC, Nf1, NFAT, Nhe2, Nhe3, NijA, NijB, NimC3,
NimC4, Nin, ninaB, NiPp1, Nipped-A, Nipsnap, NitFhit, nito, NK7.1, NKAIN, nkd, NLaz, Nle, Nlg4, Nlp, Nmd3, Nmda1, Nmdar1, nmdyn-D6, Nmnat, nmo, Nmt, Nnf1a, NO66, noc,
Noc2, nocte, nod, nolo, nom, Non1, Non2, nonA, nonA-l, nonC, Nop10, Nop17l, nop5, Nop56, Nop60B, nopo, nord, norpA, Nos, Nost, Not1, Not3, Notum, Nox, Np,
Npc1a, Npc2a, Npc2b, Nph, Npl4, Nplp1, Nprl3, Nrd1, Nrg, nrm, Nrt, nrv1, nrv2, nrv3, Nrx-IV, Ns1, Ns2, Ns3, NSD, Nse1, Nse4, Nsf2, nsl1, nsr, nst,
NT1, Nt5a, Nt5b, Nt5c, Ntan1, Ntf-2, Ntf-2r, Ntl, NTPase, NtR, Nuak, nub, NUCB1, nuf, Nuf2, Nufip, Nulp1, numb, Nup153, Nup205, Nup214, Nup358, Nup44A, Nup50, Nup58,
Nup75, Nup93-2, Nup98-96, Nurf-38, nvy, nw, nwk, Nxf3, nxf4, nyo, O-fut2, oaf, Oamb, Oat, Oatp30B, Oatp58Dc, Oatp74D, obe, Obp56a, Obp56d, Obp56i, Obp57d, Obp83cd, Obp83g, Obp93a,
Obp99a, Obp99b, Obp99d, Obsc, obst-A, obst-B, obst-E, oc, Ocho, ocm, Ocrl, Oct-TyrR, Octalpha2R, Octbeta2R, Oda, odd, Odj, Oga, Ogdh, ogre, okr, olf186-M, olf413, Oli, omd,
ome, opa, Optix, or, Or13a, Or49a, Or63a, Or67a, Or7a, Or88a, Or94b, Or9a, Orai, orb2, Orc4, Orc5, Orct2, orion, Orp8, Os-C, osa, Oscillin, Oseg2, Oseg4, Oseg5,
osi, Osi12, Osi14, Osi17, Osi19, Osi2, Osi24, Osi3, Osi6, Osi7, Osi8, Osi9, osp, OstDelta, Ostgamma, osy, Ote, otk, otk2, OtopLa, OtopLc, otp, otu, out, ova,
ovm, ox, oys, p, p120ctn, p130CAS, p23, p24-1, P32, p38b, p53, P58IPK, P5CDh1, P5cr-2, pAbp, pad, Paf-AHalpha, pain, Paip2, Pak, Pal1, pall, pan, PAN2, PAN3,
Panx, papi, PAPLA1, Papss, par-1, par-6, Parg, pasi1, Pask, Pat1, path, Patr-1, Patronin, Pax, pb, pbl, Pbp49, Pbp95, Pc, PCB, pch2, Pcif1, PCNA, PCNA2, Pcyt1,
Pdcd4, Pde11, Pde1c, Pde6, Pde8, Pde9, pdgy, Pdk1, pdm2, pdm3, Pdp, Pdp1, pds5, Pdss2, PDZ-GEF, peb, Pef, PEK, pen-2, peng, Pep, Pepck1, Pepck2, Peritrophin-A, pes,
Pex1, Pex11c, Pex12, Pex19, Pex2, Pex5, Pez, Pfas, Pfdn1, Pfk, Pfrx, Pgant1, Pgant3, Pgant4, Pgant7, Pgant9, PGAP1, PGAP3, PGAP5, pgc, Pgd, Pgi, Pgk, Pgls, Pglym78,
Pgm2a, PGRP-LA, PGRP-LB, PGRP-LC, PGRP-LE, PGRP-LF, ph-d, ph-p, PH4alphaEFB, PH4alphaMP, Phae1, Phb1, Phb2, pHCl-1, Phf7, Phk-3, PhKgamma, Phm, phr6-4, Phs, phtf, phu, phyl, PI31, Pi3K68D,
Pi3K92E, pic, PICK1, pico, Piezo, Pif1, Pif1A, Pif1B, PIG-A, PIG-B, PIG-C, PIG-H, PIG-K, PIG-L, PIG-N, PIG-U, PIG-V, PIG-Wb, PIG-Z, pigs, Pino, pins, pinta, pio, pip,
pippin, Pisd, pit, pita, Pits, pix, pk, PK2-R2, Pka-C1, Pka-C3, Pka-R1, Pka-R2, pkaap, Pkc53E, Pkc98E, PKD, Pkg21D, Pkn, Plap, Plc21C, Pldn, ple, Plekhm1, PlexA, PlexB,
plh, Pli, pll, Plp, plu, plum, plx, PMCA, Pnn, pnr, pns, pnt, pnut, PNUTS, pod1, Pof, PolA1, PolA2, PolE1, PolE4, PolG2, polo, Polr1B, Polr1D, Polr1H,
Polr2A, Polr2B, Polr2C, Polr2D, Polr2E, Polr2F, Polr2H, Polr2I, Polr3E, PolrMT, polybromo, PolZ1, PolZ2, Pomp, pon, Pop1, Pop2, Pop4, POSH, pot, Poxm, Poxn, Pp1alpha-96A, Pp2A-29B, Pp2C1,
Pp4-19C, Ppa, Ppcs, PpD3, Pph13, ppk12, Ppn, Ppox, PPP4R2r, Ppt1, PpV, prage, PRAS40, Prat, prd, prd1, pre-lola-G, pre-mod(mdg4)-AB, pre-mod(mdg4)-AD, pre-mod(mdg4)-AE, pre-mod(mdg4)-B, pre-mod(mdg4)-C, pre-mod(mdg4)-E, pre-mod(mdg4)-G, pre-mod(mdg4)-H,
pre-mod(mdg4)-I, pre-mod(mdg4)-J, pre-mod(mdg4)-K, pre-mod(mdg4)-L, pre-mod(mdg4)-P, pre-mod(mdg4)-T, pre-mod(mdg4)-U, pre-mod(mdg4)-V, pre-mod(mdg4)-W, pre-mod(mdg4)-X, pre-mod(mdg4)-Y, pre-mod(mdg4)-Z, Prestin, prg, Prim2, Prip, PRL-1, Proc-R, prod, pros, Prosalpha4, Prosalpha5, Prosalpha6, Prosalpha7, Prosap,
Prosbeta1, Prosbeta2R2, Prosbeta5, Prp16, Prp3, Prp38, Prp39, Prp40, Prp5, Prp6, Prps, Prtl99C, prtp, Prx2, Prx5, Prx6b, Prx6c, ps, Psa, Psc, Psf1, Psf2, Psf3, PsGEF, psh,
psidin, PSMG1, Psn, psq, pst, ptc, Pten, pths, Ptip, Ptp10D, Ptp36E, Ptp61F, Ptp69D, Ptp99A, Ptpa, Ptpmeg, Ptpmeg2, PTPMT1, Ptr, Ptth, Ptx1, Pu, puc, puf, pug,
pum, puml, Pur-alpha, Pura, Pus10, Pvf1, Pvf2, Pvf3, Pvr, pwn, px, pxb, pyd, PyK, Pym, pyr, pzg, QC, QIL1, qkr58E-1, qkr58E-2, qkr58E-3, qless, qsm, Qsox1,
Qsox2, Qsox3, qua, qvr, r, r-l, r2d2, Rab10, Rab14, Rab18, Rab19, Rab2, Rab21, Rab23, Rab26, Rab27, Rab30, Rab32, Rab35, Rab39, Rab4, Rab40, Rab5, Rab6, Rab7,
Rab8, Rabex-5, RabGGTa, RabX1, Rac2, Rack1, rad50, Rad51D, Rae1, Raf, RAF2, RagA-B, Rai1, Rala, Ranbp21, RanBP3, RanBPM, Rap1, Rap2l, RapGAP1, raptor, ras, Ras64B, Ras85D, raskol,
rasp, Rassf, RASSF8, rau, Ravus, raw, rb, Rb97D, Rbbp5, Rbcn-3B, Rbf, Rbf2, Rbfox1, Rbm13, Rbp1, Rbp6, Rbp9, Rca1, Rcc1, Rcd-1, Rcd2, Rcd4, Rcd5, Rcd6, Rchy1,
rdgA, rdgBbeta, Rdh, Rdl, rdo, rdog, rdx, reb, rec, Reck, RecQ5, red, ReepA, ReepB, ref(2)P, REG, Reg-5, Regnase-1, Rel, Remo, rempA, repo, REPTOR, retm, retn,
RFeSP, Rfx, rg, Rga, Rgk1, Rgl, rgn, rgr, Rh5, Rhau, rhea, Rheb, rho, rho-6, rho-7, Rho1, RhoBTB, RhoGAP15B, RhoGAP18B, RhoGAP19D, RhoGAP1A, RhoGAP68F, RhoGAP71E, RhoGAP92B, RhoGAP93B,
RhoGAPp190, RhoGEF2, RhoGEF3, RhoGEF64C, RhoL, RhoU, Rhp, rib, Ric, RIC-3, ric8a, rictor, Rift, Rilpl, Rim, Rim2, ringer, RIOK2, Ripalpha, Rlb1, Rlip, RluA-1, Rm62, Rme-8, rn,
RN-tre, RNaseMRP:RNA, RNF220, rngo, Rnp4F, RnpS1, ro, robl, robls54B, robo1, robo2, Roc1a, Roc2, rogdi, Rok, rols, Root, Rop, roq, rost, row, Rox8, RPA1, Rpe, Rph,
rpk, RpL10Ab, RpL12, RpL13A, RpL15, RpL17, RpL18A, RpL19, RpL22, RpL23, RpL23A, RpL24-like, RpL26, RpL27A, RpL28, RpL3, RpL30, RpL32, RpL34a, RpL35, RpL36, RpL36A, RpL37-1, RpL37A, RpL40,
RpL41, RpL6, RpL7, RpL7-like, RpL7A, RpL8, RpLP1, RpLP2, Rpn1, Rpn10, Rpn12, Rpn13, Rpn2, Rpn5, Rpn6, Rpp20, Rpp25, rpr, RpS10a, RpS10b, RpS11, RpS13, RpS14a, RpS14b, RpS15,
RpS15Aa, RpS15Ab, RpS16, RpS17, RpS18, RpS19a, RpS19b, RpS2, RpS20, RpS21, RpS23, RpS24, RpS25, RpS26, RpS28a, RpS28b, RpS29, RpS30, RpS3A, RpS4, RpS5a, RpS6, RpS7, RpS9, Rpt3,
Rpt3R, Rpt4, Rpt5, Rpt6, Rrp1, Rrp40, Rrp42, Rrp46, Rrp5, Rrp6, Rs1, Rsbp15, RSG7, rsh, Rsod, Rsph4a, rst, rt, Rtca, RtcB, Rtel1, rtet, Rtf1, RtGEF, Rtnl1,
Rtnl2, rtv, ru, Rubicon, rudhira, rumi, rump, run, rut, rux, Rx, RYBP, RyR, S, S6kII, S6KL, SA1, Sac1, sad, Saf-B, Saf6, sala, salm, salr, sals,
Sam-S, Samuel, sano, Sans, Sap-r, Sap130, Sap47, Sar1, Sarm, sas, Sas-6, saturn, sau, sax, Saysd1, Sb, sba, sbb, Sbds, Sbf, sbr, sc, SC35, sca, scaf,
SCAP, scaRNA:MeU1b-A234, scaRNA:MeU5-G38, SCCRO3, SCCRO4, sced, scf, Scgalpha, Scgdelta, Scm, scny, SCOT, ScpX, Scr, scra, scramb1, scramb2, scrib, Scsalpha1, Scsalpha2, scu, scyl, sd, Sdc, SdhBL,
sdk, Sdr, sds22, sdt, sea, Sec13, Sec15, Sec16, Sec20, Sec22, Sec23, Sec24AB, Sec24CD, Sec3, Sec61alpha, Sec61beta, Sec61gamma, Sec63, Sec8, Secp43, SecS, sei, Seipin, sel, SelG,
Sema1a, Sema1b, Sema2a, Sema2b, Sema5c, senju, sens, sens-2, Septin1, Septin4, Septin5, seq, Ser, SERCA, Serinc, serp, SerT, sesB, Sesn, Set, Set2, Setd3, Setx, sev, SF2,
Sf3a1, Sf3a2, Sf3b1, Sf3b2, Sf3b3, Sf3b6, sff, Sfmbt, Sfp24F, Sfp26Ad, Sfxn1-3, Sfxn2, sgg, sgll, Sgs3, Sgsh, Sgt1, Sh3beta, SH3PX1, sha, Shab, shakB, Shawn, Shc, shd,
shep, shf, shi, Shmt, shn, shop, shot, shrb, Shrm, shtd, shu, sick, side, side-II, side-III, side-IV, side-V, side-VII, sif, Sik3, sim, sima, simj, Sin1, Sin3A,
sina, sip3, Sirt1, Sirt2, Sirt4, Sirt7, Sirup, sit, Six4, siz, SK, Sk1, Sk2, skd, Skel, SKIP, skl, SkpA, SkpB, sktl, sky, slbo, Slbp, Slc45-1, SLC5A11,
Sld5, slgA, Slh, sli, slif, SLIRP1, SLIRP2, Slmap, slmb, slmo, slo, SLO2, Slob, sloth1, sloth2, slou, slow, slp1, slp2, slpr, Slu7, slv, slx1, sm, smal,
smash, SmB, SMC1, SMC3, SMC6, SmD1, SmD2, SmD3, SmE, smg, Smg5, smid, Smn, smo, smog, smp-30, Smr, Sms, SMSr, Smug, Smurf, Smyd4-1, Smyd4-4, Smyd5, SmydA-2,
sn, snama, Snap24, Snapin, sncRNA:157, sncRNA:204, sncRNA:254, sncRNA:641, snf, SNF4Agamma, sni, snk, Snmp2, sno, Snoo, snoRNA:185, snoRNA:229, snoRNA:CG43051-a, snoRNA:Dek-a, snoRNA:lola-b, snoRNA:lola-c, snoRNA:lola-d, snoRNA:M, snoRNA:Me18S-A1374, snoRNA:Me18S-A1576,
snoRNA:Me18S-A1806, snoRNA:Me18S-A425, snoRNA:Me18S-A469, snoRNA:Me18S-C1096, snoRNA:Me18S-C419, snoRNA:Me18S-G1358a, snoRNA:Me18S-G1620, snoRNA:Me28S-A1322, snoRNA:Me28S-A2113, snoRNA:Me28S-A774a, snoRNA:Me28S-A774b, snoRNA:Me28S-G2173, snoRNA:Me28S-G3081a, snoRNA:Me28S-G3255a, snoRNA:Me28S-G980, snoRNA:Me28S-U2134a, snoRNA:Me28S-U2134b, snoRNA:Me28S-U3344a, snoRNA:MeU6-A47, snoRNA:Or-aca2, snoRNA:Or-aca4, snoRNA:Or-aca5, snoRNA:Psi18S-1086, snoRNA:Psi18S-1275, snoRNA:Psi18S-1295,
snoRNA:Psi18S-1347a, snoRNA:Psi18S-1347b, snoRNA:Psi18S-176, snoRNA:Psi18S-301, snoRNA:Psi18S-525a, snoRNA:Psi18S-920, snoRNA:Psi18S-996, snoRNA:Psi28S-1175a, snoRNA:Psi28S-1180, snoRNA:Psi28S-2626, snoRNA:Psi28S-2648, snoRNA:Psi28S-291, snoRNA:Psi28S-2949, snoRNA:Psi28S-3308, snoRNA:Psi28S-3342, snoRNA:Psi28S-3405a, snoRNA:U14:30Ea, Snp, sNPF, sNPF-R, Snrk, snRNA:7SKa, snRNA:U1:95Ca, snRNA:U2:34ABb, snRNA:U4:38AB,
snRNA:U4:39B, snRNA:U6:96Ab, snRNA:U6:96Ac, snRNP-U1-70K, snRNP-U1-C, SNRPG, sns, snu, Snx16, Snx21, Snx27, Snx3, Snx6, snz, so, sob, Sobp, Socs16D, Socs36E, Sod2, Sod3, sofe, sog, sol, solo,
Son, sona, sordd1, soti, Sou, sowah, Sox102F, Sox14, Sox15, Sox21b, SoxN, Sp1, SP1029, SP1173, Sp212, SP2353, sp3, Sp7, spag, spas, Spase22-23, Spase25, Spc25, spdi, Spec2,
spel1, spen, spg, Spg7, spi, spict, Spindly, spir, spirit, Sply, Spn, spn-B, spn-F, Spn100A, Spn27A, Spn28Db, Spn28Dc, Spn42Da, Spn42Db, Spn42Dc, Spn42De, Spn43Aa, Spn43Ab, Spn43Ad, Spn47C,
Spn55B, Spn77Ba, Spn77Bb, Spn88Ea, SPoCk, spok, spoon, Spp, SppL, Spps, SPR, spri, sprt, Sps1, Sps2, Spt, Spt20, Spt3, spt4, Spt5, Spt7, Sptr, spz, spz3, spz4,
spz5, spz6, sqh, Sqor, squ, sqz, sr, sra, Src42A, Src64B, SREBP, Srg3, srp, Srp14, Srp19, Srp54k, Srp68, SrpRalpha, SrpRbeta, Srrm1, Srx, Sry-alpha, Sry-beta, Sry-delta, ss,
Ssb-c31a, Sse, ssh, ssp, ssp2, ssp3, SsRbeta, sstn, Ssu72, ssx, St1, St2, St3, sta, Stacl, stai, stan, Stat92E, stau, stc, stck, ste24a, step, stet, stg,
sti, stil, Sting, Stip1, stj, stl, stmA, stops, Strica, Strn-Mlck, Stt3A, Stt3B, STUB1, stumps, stv, stwl, stx, sty, Su(dx), Su(fu), Su(H), Su(P), su(sable), Su(Ste):CR42430, Su(Tpl),
Su(var)2-10, Su(var)2-HP2, Su(var)205, Su(var)3-7, su(w[a]), Su(z)2, subdued, Sumo, superdeath, Sur-8, Surf6, sut1, sv, Svil, Svip, svp, svr, sw, Swim, swm, Swt1, sxe2, Sxl, Syb, syd,
Sym, Syn, Syn2, Synj, Syp, Syt1, Syt12, Syt14, Syt4, Syx13, Syx16, Syx17, Syx18, Syx1A, Syx4, Syx5, Syx6, Syx7, Syx8, t, T3dh, T48, tacc, Taf1, Taf11,
TAF1B, TAF1C-like, Taf2, Taf3, Taf4, Taf7, Taf8, Taf9, tai, Tailor, Tak1, tal-1A, tal-2A, tal-3A, tal-AA, Tango10, Tango14, Tango2, Tango5, Tango6, tank, tant, tapas, Tapdelta, tara,
Targ1, Targ2, Targ3, Task6, Tat, tau, tay, Taz, Tbc1d22, TBC1D23, Tbcc, Tdg, Tdrd3, tea, Teh1, tei, tej, Ten-a, Ten-m, Tep2, Tep3, Tep4, Tet, tex, tey,
TfAP-2, Tfb1, Tfb4, tfc, TfIIA-L, TfIIA-S, TfIIB, TfIIEalpha, TfIIFalpha, TfIIFbeta, TfIIS, Tg, Tgi, Tgs1, Tgt, THADA, THG, tHMG1, thoc6, Thor, ths, thw, Tie, tim, Tim17a2,
Tim17b1, Tim8, timeout, Timp, tin, Tina-1, tio, Tip60, Tis11, tj, tko, tkv, Tl, tld, Tlk, Tm1, TM9SF2, TM9SF3, TM9SF4, Tmem131, Tmem214, Tmem63, Tmf, Tmhs, tmod,
Tmtc3, tna, tnc, Tnks, Tnpo, Tnpo-SR, Tob, toc, toe, tok, Toll-6, Toll-7, Toll-9, Tollo, Tom, Tom7, Tom70, Tomosyn, Top1, Top2, Top3alpha, Top3beta, Topors, Torsin, tou,
tow, toy, TP53INP, Tpc1, Tpi, Tpr2, Tpst, Tpt, tra, tra2, Traf4, TRAM, Trap1, Trax, trbd, trbl, Trc8, Tre1, Treh, Tret1-1, Trf4-1, trh, Trim9, Trissin, Trl,
Trm7-32, Trmt112, Trmt6, Trmt61, trn, tRNA:Ala-AGC-1-1, tRNA:Ala-AGC-2-1, tRNA:Ala-AGC-2-5, tRNA:Ala-AGC-2-6, tRNA:Ala-AGC-2-7, tRNA:Ala-AGC-2-9, tRNA:Ala-CGC-1-2, tRNA:Ala-CGC-1-3, tRNA:Ala-TGC-1-1, tRNA:Arg-ACG-1-1, tRNA:Arg-ACG-1-3, tRNA:Arg-TCG-2-4, tRNA:Asn-GTT-1-4, tRNA:Asp-GTC-1-2, tRNA:Asp-GTC-1-4, tRNA:Asp-GTC-2-1, tRNA:Gln-TTG-2-1, tRNA:Glu-CTC-2-3, tRNA:Glu-CTC-3-1, tRNA:Glu-CTC-3-2,
tRNA:Glu-CTC-3-3, tRNA:Glu-TTC-1-5, tRNA:Gly-GCC-1-1, tRNA:Gly-GCC-1-5, tRNA:Gly-GCC-2-1, tRNA:Gly-TCC-1-2, tRNA:Gly-TCC-2-1, tRNA:His-GTG-1-5, tRNA:iMet-CAT-1-4, tRNA:iMet-CAT-1-5, tRNA:Leu-CAA-2-3, tRNA:Leu-CAG-1-5, tRNA:Leu-CAG-1-6, tRNA:Leu-TAA-2-1, tRNA:Leu-TAG-1-1, tRNA:Leu-TAG-1-2, tRNA:Lys-CTT-1-2, tRNA:Lys-CTT-2-1Psi, tRNA:Lys-TTT-1-1, tRNA:Lys-TTT-2-1, tRNA:Met-CAT-1-2, tRNA:Phe-GAA-1-2, tRNA:Phe-GAA-1-6, tRNA:Pro-AGG-1-1, tRNA:Pro-AGG-1-2,
tRNA:Pro-AGG-1-3, tRNA:Pro-AGG-1-4, tRNA:Pro-AGG-1-7, tRNA:Pro-CGG-2-3, tRNA:Pro-TGG-1-3, tRNA:Pro-TGG-1-5, tRNA:Ser-AGA-2-2, tRNA:Ser-AGA-2-4, tRNA:Ser-GCT-2-2, tRNA:Thr-AGT-1-2, tRNA:Thr-AGT-1-4, tRNA:Thr-AGT-2-1, tRNA:Trp-CCA-2-1, tRNA:Trp-CCA-2-2, tRNA:Trp-CCA-2-4, tRNA:Trp-CCA-2-5, tRNA:Trp-CCA-2-6, tRNA:Tyr-GTA-1-3, tRNA:Tyr-GTA-1-4, tRNA:Tyr-GTA-1-5, tRNA:Tyr-GTA-1-7, tRNA:Tyr-GTA-1-8, tRNA:Tyr-GTA-1-9, tRNA:Val-AAC-2-3, tRNA:Val-CAC-1-1,
tRNA:Val-TAC-1-1, trol, Trp1, Trpgamma, Trpm, TrpRS, TrpRS-m, trr, Trs23, trsn, trus, trv, trx, Trx2, Trxr1, TrxT, Try29F, Tsc1, Tsen34, Tsen54, Tsf3, tsh, tsl, Tsp, Tsp39D,
Tsp3A, Tsp42Ea, Tsp42Ed, Tsp42Ee, Tsp42Ef, Tsp42Eg, Tsp42Ei, Tsp42Ej, Tsp47F, Tsp66E, Tsp68C, Tsp74F, Tsp96F, Tspo, tsr, Tsr1, Ttc19, Ttc7, tth, ttk, TTLL12, TTLL15, TTLL1B, TTLL4A, TTLL4B,
TTLL5, tty, tud, Tudor-SN, tun, tup, Tusp, tutl, tw, TwdlD, TwdlG, TwdlN, TwdlO, TwdlP, TwdlW, TwdlY, tweek, twi, twin, twit, twz, tx, tyf, tyn, TyrRS-m,
tzn, U2A, U2af38, U4-U6-60K, Uba1, Uba5, Ubc2, Ubc4, Ubc6, Ubc7, Ubc87F, UbcE2H, UbcE2M, Ube3a, Ube4B, Ubi-p5E, ubl, Ubqn, Ubr1, Ubx, Uch, Ucp4A, udd, Ude, Uev1A,
Ufc1, Ufd1, Ufl1, Ufsp1, UGP, Ugt302C1, Ugt303B2, Ugt316A1, Ugt317A1, Ugt35C1, Ugt35D1, Ugt36A1, Ugt36D1, Ugt37C1, Ugt37C2, Ugt50B3, Uhg1, Uhg2, Uhg4, Uhg8, uif, Ulp1, unc, unc-13, unc-13-4A,
unc-4, unc-5, Unc-76, Unc50, unc80, und, unk, uno, unpg, upd1, upd2, upd3, Upf1, Upf2, upSET, UQCR-14, UQCR-6.4, UQCR-C2, UQCR-Q, uri, Urod, Use1, ush, usp, Usp1,
Usp10, Usp12-46, Usp14, Usp16-45, Usp2, Usp20-33, Usp30, Usp32, Usp39, Usp47, Usp5, Usp7, Utx, Uvrag, uzip, Vajk2, Vajk3, Vajk4, ValRS, Vamp7, Vang, vap, Vap33, vari, vas,
Vav, Vdup1, veil, velo, VepD, verm, vers, vg, Vha100-2, Vha13, Vha16-1, Vha16-5, Vha36-1, Vha55, Vha68-1, Vha68-2, VhaAC39-2, VhaAC45, VhaPPA1-1, VhaSFD, Vhl, viaf, vib, vig, vig2,
vimar, vir, vir-1, vlc, Vlet, vls, Vm32E, Vmat, Vml, vn, vnd, Vps13D, Vps15, Vps16A, Vps2, Vps29, Vps33B, Vps35, Vps36, Vps39, Vps4, Vps45, Vps53, Vps60, vret,
vri, vsg, Vsx1, Vsx2, Vta1, vvl, w, wac, wake, wap, wapl, WASp, waw, wb, wbl, Wbp2, wcy, wda, wdb, wde, wdp, Wdr33, Wdr37, Wdr59, Wdr62,
Wdr82, Wdr92, wech, wek, wg, wge, wgn, whd, wit, wkd, wmd, wnd, Wnk, Wnt2, Wnt4, Wnt5, woc, wol, wor, wrd, wrm1, wrm2, Wsck, wtrw, wts,
wuho, wun, wun2, X11Lbeta, x16, Xbp1, xit, XNP, Xpd, XRCC1, Xrcc2, Xrp1, yata, yellow-b, yellow-c, yellow-d, yellow-d2, yellow-e2, yellow-f2, yem, Yip1d1, yip2, yip3, yki, Ykt6,
YL-1, YME1L, Ype, Ypel, yps, yrt, Ythdc1, Ythdf, ytr, yuri, z, Zaf1, Zasp52, Zdhhc8, zfh2, Zfrp8, Zip48C, Zip71B, Zip89B, Zip99C, Zir, Ziz, zld, Zmynd10, Zmynd8,
Zn72D, ZnT49B, ZnT63C, zormin, zpg, Zw, Zw10, Zwilch

Factor: grh (grainy head)
